Organism: Homo sapiens
Source: Human Phenotype Ontology gene annotations

Genes with this phenotype in their diseases (3):
- FCGR2C (Fc gamma receptor IIc (gene/pseudogene)): Immune thrombocytopenia (ORPHA:3002, frequent)
- PDCD1 (programmed cell death 1): autoimmune disease with susceptibility to mycobacterium tuberculosis (OMIM:621004, 1/1)
- WAS (WASP actin nucleation promoting factor): Wiskott-Aldrich syndrome (OMIM:301000, 1/1)

Phenotype: Anti-insulin antibody positivity
The presence of autoantibodies (immunoglobulins) in the serum that react against insulin.
Identifier: HP:0034062
Synonyms: IAA positivity; Insulin autoantibodies
Parent terms: is a Autoimmune antibody positivity
